# hlh-11 (Helix-loop-helix protein 11)

Organism: Caenorhabditis elegans
Source: TF2DNA, genes with a predicted binding site upstream

Predicted targets (1596):
pitr-1, F40D4.12, slc-30A9, Y55F3BL.4, ZK180.6, C30E1.8, col-174, Y54G2A.73, W05B10.6, twk-12, odr-1, M01G12.5, ZK1307.3, cyp-37A1, Y43F8C.3, far-3, pif-1, T10D4.15, D2007.2, lips-10, F26D2.14, D1069.3, F57C12.2, srab-13, C17E4.10,
rga-6, sru-39, F37A4.2, bet-2, Y55F3C.10, C27C12.4, R11H6.4, srx-51, C31E10.5, cyk-1, srw-9, aexr-2, ppk-2, srr-10, F16B12.1, str-40, tin-13, faah-4, Y48G9A.12, K04G7.1, R151.8, F56A4.5, C27F2.7, srg-30, acbp-4,
T26E3.4, F16A11.1, Y62H9A.11, scc-3, ZK512.1, R01H2.2, ZK1248.4, rme-4, srw-63, pyp-1, nhr-286, F58F9.11, C10E2.4, coel-1, syp-6, R05G9R.1, C36B1.11, F32E10.9, F38H4.3, B0285.6, fbxa-133, K09C4.9, F32G8.2, npr-43, cec-8,
F23C8.11, mltn-13, pdxk-1, F16H6.8, hsf-1, F08D12.4, W08G11.5, clec-137, srh-291, dma-1, nlp-19, nbet-1, srh-147, rde-1, C13A2.9, C33D9.8, C44B12.9, C24H10.4, nhr-176, vab-8, smf-3, E04F6.8, C37C3.2, cpna-1, M05D6.8,
rnh-2, Y37A1A.4, F16B4.2, gpa-9, dyb-1, K08E4.8, ZK418.7, clc-14, Y45F10B.13, smc-5, art-1, clec-218, F40F4.7, dnc-1, srw-10, C33D9.10, Y42H9AR.5, nuo-1, hsf-2, moe-3, tag-115, cdc-26, ptr-22, W02H5.1, F42A9.9,
K01A2.9, C03C10.9, praf-3, fat-1, T28B8.1, str-173, syf-3, C40A11.8, cld-1, numr-2, C50F4.8, T24D5.5, ent-6, srbc-78, nas-31, K07D4.6, BAH-4, math-38, K06H7.2, best-13, F13D12.10, srw-19, gld-2, clec-38, vav-1,
Y57G11C.7, ssq-3, sra-25, mei-2, fil-2, mapk-15, srj-14, clc-21, haps-1, cpx-1, grd-8, ZC190.7, Y50D7A.13, C54E4.4, mrps-22, Y62F5A.9, nhr-258, ebp-1, sri-19, zip-10, Y7A5A.7, glb-11, K11H12.9, rab-39, dhs-28,
F47D12.9, pacs-1, cest-27, dnj-15, cyp-25A2, bkip-1, ttll-15, srh-199, Y59E9AL.36, srd-73, F58E6.5, csr-1, T06C10.3, F10C2.5, abtm-1, VZK822L.2, wdr-23, T09B9.3, tmc-1, rtkn-1, vps-41, T06E6.15, F14D7.3, F23F12.13, T04A6.3,
cmk-1, T08G11.2, ZK632.12, R07E5.11, thoc-3, rmd-5, fipr-26, K06A5.2, T23B3.2, T09F3.5, str-207, K08E4.7, clc-23, lev-10, ect-2, C26B9.5, C27F2.10, fkh-7, grsp-2, rpc-1, glam-2, bed-3, K08B5.1, unc-32, dkf-2,
bath-13, C10G8.3, gst-13, pgs-1, nsy-4, hira-1, mrt-2, klu-2, C14B9.2, Y102A5C.4, H37A05.2, Y116A8C.19, orc-2, srg-66, Y39B6A.7, T24H10.5, skp-1, srx-121, F42G4.5, Y22D7AL.6, rpl-4, srh-116, egc-1, sor-1, srz-23,
T09E11.3, vab-10, T10B10.4, C36B1.13, C16D9.9, T28A8.3, srw-35, W03C9.2, F58A3.4, tbx-7, srj-29, C03H5.6, T04A8.7, ZK185.3, M60.7, K07A12.1, K08D9.5, pgap-2, Y102A11A.9, T01C3.3, lin-28, bre-4, Y82E9BR.5, F41C3.1, clec-254,
miz-1, M04D8.5, C06G4.4, ZK686.3, R09A8.1, Y45G12C.4, Y65B4A.4, nhr-180, B0261.8, spig-7, F22F1.2, clec-80, Y51H7C.7, Y71F9B.15, pri-2, spg-7, ZC250.4, alh-7, C34E11.4, T21H8.5, spp-18, sre-46, W03F9.2, dhs-21, ctsa-1.2,
allo-1, W05H9.2, sre-7, srh-187, prpf-4, F56D1.1, Y35H6.3, CD4.1, fmi-1, zip-5, mom-2, amt-3, F02H6.71, nlp-57, gst-32, B0563.9, F31F4.17, sra-30, C31C9.6, D2063.1, oops-1, gos-28, nssp-77, ipla-7, srx-46,
ndx-8, faah-1, set-20, sru-20, oig-4, ttr-48, F35H12.1, ZK6.8, pah-1, str-37, F55D1.1, R02F11.9, T04F3.1, rga-9, C24H10.3, T21C9.13, Y116F11B.13, cts-1, K01A2.10, F36D3.5, F32H5.1, sre-42, gap-3, sra-26, srh-215,
W04H10.5, tent-5, wago-5, clec-124, idpp-12, W10G11.1, mrps-33, C25H3.15, glb-31, M04D8.8, W04A8.1, K12C11.6, Y46G5A.22, Y49E10.27, C10G8.4, F11E6.8, W05F2.3, ecps-2, ntl-9, Y57G7A.2, W05H12.1, C18C4.5, T08G5.1, C03H5.4, F14D7.6,
col-105, lido-15, spe-27, Y48G9A.9, fem-3, K08C7.7, K01D12.1, W09D10.5, E02C12.10, hosl-1, pud-1.2, ubc-14, lron-9, F01E11.17, rps-27, hmit-1.1, fbxa-26, ceh-31, cpin-1, jbts-14, clec-168, nhr-50, F44F4.3, str-166, hil-7,
odr-10, qui-1, C17H12.8, lin-23, W05H12.2, csn-4, C16C10.8, sre-11, H34I24.2, T11F8.1, fbxa-162, C15B12.3, cyp-13B2, sru-21, brp-1, F36H9.8, toe-4, srh-73, Y11D7A.5, ZK1240.2, ben-1, C30G12.3, C52B9.10, str-101, T04C12.8,
R10E8.1, spl-2, C44C10.3, ZK1098.12, src-1, rpia-1, plpp-1.2, T19H12.6, Y116A8C.49, Y43F11A.1, fbxa-90, D2005.3, rpt-6, ZK218.1, Y54E10BL.1, Y46E12BR.1, txt-4, Y71H2B.4, aka-1, F47E1.1, C48E7.6, valv-1, fkb-8, Y40B10A.9, unc-53,
mac-1, K09D9.3, F49F1.10, ceh-5, tgn-38, T27F6.7, K05F6.12, atm-1, F22G12.3, ZK1098.6, pals-37, nhr-18, fbxc-47, adh-1, pcrg-1, F32H2.6, Y69A2AR.14, htrl-1, F22D3.4, rpc-25, T02B11.4, fbxa-154, swt-1, C54D1.7, ddx-52,
atg-18, spig-6, C08F1.11, Y4C6B.3, riok-2, B0244.10, ttr-6, T06C12.14, T25B6.1, F43E2.9, F07G6.8, W02B12.13, C31E10.6, his-37, inft-2, pud-1.1, C54C6.7, exp-1, Y71G12B.35, Y38H6C.23, C35B8.3, C17H12.6, sue-1, F40G9.6, R07G3.7,
nspe-6, jnk-1, Y15E3A.5, lbp-4, hum-7, pugs-4, F21A3.11, clec-158, F35E12.2, srb-7, B0554.1, dod-21, cogc-1, egl-30, Y37E11AL.2, Y51F10.4, nhr-252, hprt-1, srbc-66, srxa-13, Y39B6A.37, tag-343, cpb-1, T01C1.4, dct-19,
F27B3.5, C34H4.2, K07G6.1, B0024.18, srd-60, lin-5, idpb-1, pot-2, pud-2.2, lgc-12, dmsr-5, F52D10.6, W01C8.1, R10E4.6, F42H10.2, C18D4.6, sea-1, wht-1, smp-2, Y38A10A.7, ins-20, daao-1, M02A10.1, C52B11.5, T08G5.9,
F48F7.5, Y45F10B.12, T02G5.14, mec-1, K08F8.7, C10A4.3, oac-30, fubl-1, nhr-52, F56C11.3, psme-4, pha-2, T04C9.1, arrd-28, R13A1.10, F58F9.10, ltah-1.2, M03B6.1, C32F10.4, acr-23, srh-211, twk-6, glb-18, W02D3.4, C24A8.6,
F54D5.7, ZK675.4, trd-1, R09E10.2, Y46H3A.5, oac-39, hgap-2, R10D12.15, sra-8, clec-71, ippk-1, F26D2.13, C31E10.1, agt-2, ucr-2.1, srg-57, uggt-2, K04F1.1, pitr-3, T12D8.5, F36F2.1, hsp-90, drag-1, nifk-1, ccch-5,
abts-4, Y106G6H.14, nspe-3, R09B5.11, str-125, sas-5, picd-1, nlp-3, lon-3, F45D3.4, atic-1, frh-1, sgcb-1, sqst-1, srh-184, F55G11.10, prp-17, acs-6, srz-44, Y56A3A.7, irld-43, mlcd-1, har-2, Y75D11A.3, F53F10.1,
aipr-1, dop-3, strt-10, C15C8.7, sax-7, srj-54, zip-4, nud-2, hsd-1, nnt-1, F36D1.12, twk-14, exp-2, K09H11.11, ess-2, ZK822.10, fbxa-27, ain-1, mek-1, ztf-8, msrp-4, F59D6.1, K12H4.7, che-14, fecl-1,
scl-12, srfb-1, R11D1.3, rabi-1, nlp-101, frpr-3, F53G12.11, haf-6, trcs-2, Y65B4A.2, pitr-2, hlh-11, fdps-1, hrpk-2, T01B7.5, pph-1, lgc-47, col-99, T28A11.20, C16D9.8, dpf-4, nlp-41, vps-32.2, tyra-2, F36G9.7,
txt-14, ZK470.4, soc-1, K09E2.3, fbxa-43, ints-5, npp-20, C28A5.1, C04E6.5, C33B4.5, C10B5.1, ZK1307.4, C49A9.9, pals-30, hbl-1, fog-1, egl-6, nlp-119, dmd-4, srv-11, CC8.2, mlt-2, ccd-5, clp-7, nssp-28,
21ur-2108, B0554.5, hint-3, C34D4.10, cyp-34A2, Y4C6B.2, nhr-278, F19C7.8, srt-44, mec-6, T04F3.3, bed-2, K08D8.1, nhr-198, ZC328.5, T01D1.5, str-227, T28C12.1, T28D9.12, srw-115, grd-1, mat-1, F09C8.1, gyg-1, clec-64,
F12A10.1, aex-2, acr-10, clec-120, cel-1, ora-1, pals-33, T24E12.3, srh-255, clec-3, ttll-9, ipla-1, F10D11.6, clec-207, 21ur-11407, F13B12.4, sel-2, cas-2, T23G11.11, srj-8, D1025.11, cls-2, srh-295, ceh-10, C14A11.2,
F33A8.7, hrde-2, rpl-22, ubq-1, daf-38, srw-88, Y57A10A.13, nmr-1, mul-1, T02E9.5, Y51A2D.13, H12I19.115, arrd-16, R02E12.5, R02E4.2, Y32G9A.11, alfa-1, ZK512.10, C39B5.5, kcnl-1, cyp-33C6, zig-3, ari-2, R03D7.15, W09C3.4,
F13H10.5, ceh-27, trpp-8, dhs-20, otpl-3, mca-1, T20F7.1, asp-15, ssp-36, srh-177, srw-2, srw-76, npa-1, srh-95, dis-3, sdz-34, rbpl-1, C27B7.7, nas-12, zyg-8, F57B1.6, fbxa-182, lgc-40, ilys-5, H03E18.1,
T06G6.5, srh-138, comt-2, plp-1, C37C3.1, M88.4, mam-2, F54C9.3, C01F1.5, R05C11.2, T22D1.2, T21B4.15, pvf-1, C44C10.7, Y119C1B.10, srh-228, R13D11.10, F40E3.3, Y45F10C.6, zyg-11, Y69A2AR.18, C04A11.1, W01H2.2, str-170, F26F4.5,
tli-1, Y71H2AM.1, C52E2.3, ZK1225.4, F47G4.5, glc-4, Y51A2D.18, F47B10.5, algn-9, clec-222, W01G7.4, Y41C4A.12, F37A4.4, W09D10.4, F39H12.3, nhr-263, C06A12.8, cpf-1, C06C3.4, mxl-2, hpo-28, tmem-132, Y49F6C.8, rev-1, Y57G7A.8,
catp-5, gbb-2, srh-178, Y57A10A.14, lgmn-1, C47G2.4, T03G6.3, C01G12.16, F31D4.8, Y25C1A.8, best-12, C06A6.7, C16A11.5, djr-1.1, srw-108, ttr-32, clec-101, R07E4.3, vps-24, R04E5.8, str-52, mrpl-16, nhr-14, rbm-25, Y82E9BR.18,
tftc-5, K09C4.1, mig-10, nhr-164, srg-16, Y105C5B.19, mak-1, F10D11.2, rpl-36A, Y32G9B.1, F41C3.8, T16G1.13, dlc-2, fdr-1, F46A8.11, F35H12.7, C25A11.1, F13B6.1, rab-5, F14F8.9, clc-15, srh-223, ego-2, mys-2, sre-51,
F46B6.10, lec-10, cyn-3, srb-1, srx-80, pigt-1, F55G7.3, dig-1, Y51H4A.25, metl-13, mltn-11, B0041.8, F49C12.1, sphr-1, srh-159, Y73B3A.10, K07E8.7, pdf-2, mct-5, C53C11.5, clec-166, tag-229, tni-4, acc-2, ipla-4,
bath-21, B0035.21, fbxa-84, clec-157, C02B10.6, R107.9, srx-42, C30G4.4, lin-65, ras-1, C30F2.2, fbxa-53, str-90, igdb-3, ZC404.16, dot-1.3, C06B3.6, prmt-6, npp-23, srw-111, cest-25, F31A3.3, ZC317.7, W10D9.2, ptp-1,
col-36, mfsd-8.1, M116.5, osta-3, pals-22, rec-1, F55C12.2, F16H6.9, sre-44, W05H5.2, clec-32, F57A8.1, srxa-2, fbxa-219, sre-20, dapk-1, Y73F8A.22, dbr-1, F08F3.1, F22E5.2, ZK994.1, dhs-3, decr-1.1, Y51A2B.2, C54E10.6,
fbxb-57, orai-1, cest-3, H05C05.4, C27C12.1, hpo-6, sri-7, srh-24, vit-5, grd-14, oac-48, K02F3.2, gcy-8, T25G12.6, txt-6, sptl-1, W08E3.4, F55C5.10, pgm-3, pnc-1, arrd-23, F26F2.10, nhr-73, Y41D4B.15, fbxa-6,
vps-26, T05F1.5, mig-22, F40G12.4, K09E4.1, T10H9.8, D1086.5, tbca-1, F46A8.6, nmtn-1, msrp-3, EGAP1.1, ser-2, srx-36, Y39G8B.1, osp-1, cab-1, dph-5, C17E4.2, F36D3.14, ZC455.1, acr-20, W02B3.4, aex-4, T23H2.3,
F55A12.6, mihp-1, mtl-2, daf-14, clec-159, C30E1.4, F53G2.3, san-1, let-502, tbc-14, bckd-1B, dylt-1, T03E6.8, C17C3.1, xpa-1, tkr-2, gale-1, srx-108, dpr-1, Y75B12B.8, Y37E11B.6, sde-2, R12C12.8, idpb-4, R07E5.15,
C01B10.7, Y62H9A.1, spe-46, F16G10.6, rbm-17, nhr-42, nhr-154, F54E12.2, pax-2, C18B12.4, clec-167, F32D8.5, srbc-10, C15C7.4, F20D6.1, clh-3, ceh-28, srh-237, F30A10.15, Y54F10BM.6, F25B5.6, Y73B6BL.27, ZC317.1, nhr-159, sipa-1,
nhr-214, R05G6.1, Y47D3A.5, zipt-2.4, gpa-3, nhx-3, F37A4.1, taf-9, tsp-18, F15H10.12, B0280.9, lin-12, C27H5.2, C45B2.2, phaf-1, psf-2, osta-2, mrps-12, kcc-2, gpch-1, sra-31, eif-3.F, F07G6.2, D1081.12, str-14,
nhr-46, C08F11.7, H39E23.2, calm-1, ZK909.7, pqn-22, nhr-201, marg-1, lst-1, C25D7.16, mom-5, C14B9.3, K09C8.7, fbxa-142, vab-15, mvb-12, srx-17, Y39G8B.10, idpp-15, clec-204, cest-31, pfn-3, chhy-1, srx-122, cyp-29A4,
F40G12.11, sre-13, clec-8, rbc-1, tgs-1, Y39B6A.1, F47B10.8, pals-24, C26E1.2, helq-1, got-1.1, srh-148, srp-5, dat-1, sqv-1, nhr-140, C18D11.3, wdr-37, unc-50, fbxb-55, srg-51, T24C4.5, famh-136, T20D4.7, clec-34,
fbxa-13, T12A7.7, sup-37, oac-44, Y71F9AR.2, C08E3.14, sid-5, mltn-7, col-65, utp-20, srgp-1, ctl-1, srg-28, wrt-1, sem-5, iff-1, itx-1, C02E7.10, mnk-1, pud-2.1, DH11.2, C02F5.10, unc-11, ced-3, F55C12.6,
hse-5, gck-1, str-131, mig-17, aip-1, nlp-45, ZK669.2, cdc-37, str-4, ttr-12, faah-2, otpl-1, rbm-22, F57A8.6, C18H7.1, C34B4.5, Y77E11A.3, clec-178, ify-1, ctl-2, tpst-2, Y69E1A.1, T25B9.11, Y24D9B.1, rps-18,
nova-1, F55B11.4, cox-6A, mec-18, Y14H12B.2, F01D5.3, srh-271, ZC132.9, Y43F8B.9, srg-34, srh-185, twk-46, F14H12.3, F10G7.5, hlh-16, sdz-33, srt-3, sra-37, F49F1.12, F10C1.9, hcp-3, fbxa-164, srab-8, AH6.17, ikb-1,
bath-41, btb-17, kvs-2, aqp-1, C24H12.2, T19H12.3, F39F10.2, Y43F11A.4, lec-6, sftb-2, pgp-6, clec-188, snr-4, ZK669.3, ZK1320.3, ceh-40, lin-36, aprt-1, C32E12.4, cyn-16, M28.4, K06A4.7, C50B6.7, F49E12.12, srbc-24,
T09E11.9, aass-1, srbc-79, lgg-2, csk-1, gcl-1, clec-129, dolk-1, spia-1, adss-1, lit-1, mrpl-51, nep-1, F10D11.5, fipr-4, F54C8.1, wdr-60, srsx-35, cox-15, cdc-14, R144.12, C50H2.5, M176.11, ekl-4, atrn-1,
F53H1.3, srt-13, K11E8.7, F25B3.2, T15D6.1, bath-33, ZC449.5, C29F9.12, dyf-18, ets-4, C28A5.2, C50A2.3, glb-14, vrp-1, cct-2, T22B7.8, C10A4.10, mam-5, nhr-281, T06D8.9, F38A6.4, F30A10.2, mak-2, lipl-2, tex-2,
mec-19, F23F1.2, grl-27, mrpl-11, str-106, F37C12.10, T23G11.7, clc-17, K07H8.8, clec-116, T26F2.1, H20J04.6, nlp-63, gln-6, dsl-7, C33G3.4, F49E2.5, Y22D7AR.7, srx-128, Y66D12A.3, Y24D9A.7, semo-1, asd-1, ist-1, C04C3.7,
F44E2.4, gpd-1, efa-6, alr-1, F57C9.4, F47B8.3, Y38H6C.21, nhr-291, Y54G2A.28, clec-85, atg-4.2, glr-4, cdk-14, C23H5.12, gem-4, F38A1.6, W09C5.12, fozi-1, B0495.9, F14H3.12, K04C2.3, K09F5.4, C18H2.3, F26F2.8, F56D5.2,
T03F6.7, clp-2, B0303.4, F32D8.14, Y39F10A.3, ZK632.14, cash-1, str-38, nssp-25, B0379.1, Y51B9A.6, fbxc-40, sre-48, reps-1, clec-24, M01H9.5, Y75D11A.2, tos-1, cutl-19, C17H11.1, morc-1, W09C2.8, cacn-1, C41G6.13, srh-105,
sri-36, C01A2.9, nmr-2, W08E12.5, C39D10.1, F36H12.10, pxd-1, shk-1, C09B7.2, F45H10.5, T05H10.8, H06H21.36, bath-26, clec-2, Y45G5AM.9, W03D8.2, K08B5.2, K08D8.7, soc-2, klf-3, ttr-33, mnr-1, dnj-16, spp-16, fbxa-48,
Y4C6B.1, F36D4.7, K04D7.6, F40E3.6, F09G8.10, F18C5.10, F54A3.2, ZK1240.6, slc-25A21, lmp-1, T07G12.2, nhr-241, fbxa-60, men-1, Y62E10A.13, F15G9.1, ZK688.11, Y54G2A.49, acbp-8, nssp-7, F11D11.3, moc-6, ral-1, math-22, ZK250.2,
F53G2.1, C48B4.13, F35C11.4, ctbp-1, egl-3, tbb-6, try-15, mes-1, aps-2, hyl-1, cnc-3, C24A11.6, ckr-1, erh-1, C40H1.2, nhr-6, aqp-9, K05B2.2, T08B6.4, F49H12.7, nhr-92, C25G6.3, snf-5, clec-44, cbn-1,
C54G6.2, srx-77, K01A2.12, Y54F10AR.2, sodh-2, T20B12.4, F59B1.6, F54D12.1, K09D9.1, emb-8, nspg-6, pyk-1, bath-47, T12G3.6, F42C5.5, C49C3.21, E02A10.3, W08G11.1, kvs-5, set-22, ZK512.8, thn-1, clec-67, C18H9.5, str-260,
T04G9.6, F01D5.2, rsd-6, M163.1, kel-20, cey-4, F21C10.10, best-22, T26H5.9, T13C5.6, Y61B8A.6, M03F8.5, R11F4.1, asps-1, Y34D9A.8, nhr-222, F23H11.7, cln-3.1, hxk-1, C32D5.12, nac-2, mans-4, Y97E10AR.2, W05F2.6, slc-46A,
T28D9.4, F33C8.4, K01D12.9, nuaf-5, F08F8.9, math-10, rnf-5, sri-63, mfsc-1, R02E4.1, clx-1, unc-42, Y48B6A.13, btb-20, Y8A9A.2, lev-1, ulp-1, ZK622.5, srh-283, F43G6.4, C28D4.8, sru-6, nsf-1, lsy-27, srh-167,
T07E3.4, Y22D7AR.2, F52E1.17, pat-9, eif-3.I, F29G6.1, magu-3, W07A12.4, aakg-1, coq-1, slc-17.8, C49G7.7, clpr-1, C08F1.10, C15H7.3, F52E1.14, Y82E9BL.1, F28D1.6, Y26G10.4, tric-1B.1, K05D4.9, lbp-1, asd-2, cpb-2, str-48,
Y51B9A.9, C41H7.1, F20B6.7, ccdc-12, pid-4, C04E6.7, rpl-26, F47B8.4, igcm-2, C36F7.5, ifc-1, srx-114, piit-1, metl-17, apx-1, dpy-14, H18N23.2, srd-44, pde-12, tbx-32, pac-1, prk-2, F10D7.3, kqt-2, T10E9.1,
M03F8.7, F28E10.5, K03D3.2, ptr-24, srbc-13, fbxa-127, F41G3.2, ceh-19, K11G9.5, F31E8.1, lgc-48, lys-9, peb-1, fbxb-65, str-206, srv-10, C16D9.3, tpra-1, K07H8.5, inx-17, H04M03.11
